Organism: Homo sapiens
Source: DisGeNET, all sources
Class: Finding

Score 0.1 to 0.3 (17):
- CPT2 (carnitine palmitoyltransferase 2)
- LRP5 (LDL receptor related protein 5)
- PFKM (phosphofructokinase, muscle)
- PRF1 (perforin 1)
- PRKCSH (PRKCSH beta subunit of glucosidase II)
- SEC63 (SEC63 protein translocation regulator)
- POLG2 (DNA polymerase gamma 2, accessory subunit)
- LIPT1 (lipoyltransferase 1)
- UGT1A10 (UDP glucuronosyltransferase family 1 member A10)
- UGT1A8 (UDP glucuronosyltransferase family 1 member A8)
- UGT1A7 (UDP glucuronosyltransferase family 1 member A7)
- UGT1A6 (UDP glucuronosyltransferase family 1 member A6)
- UGT1A5 (UDP glucuronosyltransferase family 1 member A5)
- UGT1A9 (UDP glucuronosyltransferase family 1 member A9)
- UGT1A4 (UDP glucuronosyltransferase family 1 member A4)
- UGT1A1 (UDP glucuronosyltransferase family 1 member A1)
- UGT1A3 (UDP glucuronosyltransferase family 1 member A3)

Disease: Elevated total bilirubin
UMLS: C0741494
